Organism: Homo sapiens
Source: Enrichr library GWAS Catalog 2025
Set type: genes mapped to variants associated with a trait
Resource: https://www.ebi.ac.uk/gwas

Genes (17):
- ACHE (acetylcholinesterase (Yt blood group))
- ALG10 (ALG10 alpha-1,2-glucosyltransferase)
- BCAT1 (branched chain amino acid transaminase 1)
- CAV1 (caveolin 1)
- CAV2 (caveolin 2)
- MCTP2 (multiple C2 and transmembrane domain containing 2)
- PAX2 (paired box 2)
- POP4 (POP4 ribonuclease P/MRP subunit)
- PRDM6 (PR/SET domain 6)
- RGS6 (regulator of G protein signaling 6)
- RNF220 (ring finger protein 220)
- SNCAIP (synuclein alpha interacting protein)
- SRRT (serrate, RNA effector molecule)
- SYT10 (synaptotagmin 10)
- TRAPPC14 (trafficking protein particle complex subunit 14)
- TRIP6 (thyroid hormone receptor interactor 6)
- UFSP1 (UFM1 specific peptidase 1)

Set: HEART RATE INCREASE IN RESPONSE TO EXERCISE
